# peptidoglycan glycosyltransferase activity

Organism: Homo sapiens
Source: Gene Ontology annotations
Aspect: molecular function
Evidence codes: IDA direct assay

Catalysis of the reaction: [GlcNAc-(1->4)-Mur2Ac(oyl-L-Ala-gamma-D-Glu-L-Lys-D-Ala-D-Ala)](n)-di-trans,octa-cis-undecaprenyl diphosphate + beta-D-GlcNAc-(1->4)-Mur2Ac(oyl-L-Ala-gamma-D-Glu-L-Lys-D-Ala-D-Ala)-di-trans,octa-cis-undecaprenyl diphosphate = [GlcNAc-(1->4)-Mur2Ac(oyl-L-Ala-gamma-D-Glu-L-Lys-D-Ala-D-Ala)](n+1)-di-trans-octa-cis-undecaprenyl diphosphate + di-trans,octa-cis-undecaprenyl diphosphate + H+.

Genes annotated directly (1):
- CSGALNACT1 (chondroitin sulfate N-acetylgalactosaminyltransferase 1): enables, IDA PMID:11514575

Identifier: GO:0008955
Parent terms: is a hexosyltransferase activity
